Gene list: REACTOME_GBP_MEDIATED_HOST_DEFENSE
Species: Homo sapiens
Database: MSigDB 2026.2.Hs, Reactome pathways
Description: GBP-mediated host defense
Exact source: R-HSA-9953170

Members (14):
ACTB ACTG1 CASP1 FNTA FNTB FURIN GBP1 GBP2 GBP3 GBP4 GBP5 PGGT1B PIM1 SFN
